Set: antigen
Species: Homo sapiens
Database: Harmonizome dataset GeneRIF Biological Term Annotations
Description: Any substance that stimulates an immune response in the body, such as through antibody production or by presentation to a T-cell receptor after binding to a major histocompability complex (MHC). (Chemical Entities of Biological Interest Ontology, CHEBI_59132)
Set type: biological term
Association: gene-biological term associations from literature-supported statements describing functions of genes
Measurement: association by literature curation

Genes (876):
ABCB1, ABCB9, ABCC1, ABCC3, ABCC4, ABCG2, ABO, ACE, ACKR1, ACP3, ADAMTS13, ADM2, AFP, AGR2, AIM2, AIRE, AKAP5, AKAP9, AKT1, ALCAM, ALDOA, ALK, ALOX15, ANKRD30A, ANPEP,
ANTXR1, ANTXR2, ANXA2, AP2A1, APC, APOB, APOBEC3G, APOC4, APOH, AQP1, AQP4, AR, AREG, ARHGAP45, ARID4B, ARMC3, ARR3, ATG16L1, ATP5F1B, ATR, B2M, B4GALT1, BAGE, BAK1, BAX,
BCL10, BCL2, BCL2L11, BDKRB2, BGLAP, BIRC5, BIRC7, BLNK, BLTP2, BPI, BPIFB1, BRCA2, BRD2, BSG, BST2, BTC, BTN3A1, BUB1, C19orf48P, C1GALT1C1, C5, C6orf89, CAB39L, CACNA1C, CACNA1D,
CALCA, CALR, CALR3, CAPZA1, CASP10, CASP5, CASP8, CCAR2, CCDC110, CCDC83, CCL17, CCL2, CCL20, CCL22, CCL3, CCL8, CCNA2, CCNB1, CCND1, CCNE1, CCR4, CCR7, CD109, CD14, CD151,
CD19, CD1A, CD1B, CD1C, CD1D, CD1E, CD2, CD200, CD200R1, CD207, CD209, CD226, CD24, CD247, CD274, CD28, CD2AP, CD34, CD36, CD37, CD38, CD3G, CD4, CD40, CD40LG,
CD44, CD5, CD52, CD53, CD55, CD63, CD69, CD7, CD70, CD74, CD79A, CD80, CD81, CD82, CD83, CD86, CD8A, CD9, CDC42, CDC6, CDC73, CDCP1, CDH1, CDK2, CDK5,
CDKN1A, CDKN1B, CDR2, CEACAM1, CEACAM3, CEACAM5, CEACAM6, CEBPA, CEL, CENPO, CFB, CFH, CFLAR, CFTR, CGA, CGB3, CHEK1, CHGA, CHST2, CHTF18, CHTF8, CIITA, CLDN7, CLEC12A, CLEC4A,
CLEC4C, CLEC4G, CLIP1, CMTM3, CNN1, CNOT9, COL17A1, COL2A1, COL4A3, COL4A5, COL7A1, COLEC12, COPE, COPS5, COTL1, CPB2, CR1, CR2, CREBBP, CRP, CRYAB, CSAG2, CSF2, CSPG4, CST3,
CT55, CTAG1B, CTAG2, CTCFL, CTLA4, CTNNB1, CTSB, CTSD, CTSG, CTSS, CXCL1, CXCL12, CXCL13, CXCL16, CXCL2, CXCR5, CYBB, CYP21A2, CYP2B6, DAPP1, DAXX, DCAF12, DDX3Y, DDX43, DEAF1,
DEK, DICER1, DLK1, DMBT1, DNAJC2, DOK3, DPP4, DSCC1, DSCR8, DSG1, DST, EBAG9, ECHS1, EDEM1, EEA1, EEF2, EEF2K, EGFR, EGLN2, EGR3, EIF2AK2, EIF2S1, EIF4EBP1, ELAVL1, EMILIN1,
EMILIN2, ENG, ENO1, ENO2, ENPP1, ENPP2, EPB41L2, EPCAM, EPHA2, EPHB6, EPPIN, ERAP1, ERAP2, ERBB2, ERC1, ERG, ESR1, ESR2, ETAA1, EXOSC10, EZR, F10, F12, F13A1, F13B,
F3, F7, F8, FAM111A, FAP, FAS, FASA, FASLG, FBXO39, FBXW7, FCER1A, FCER1G, FCER2, FCGR1A, FCGR2A, FCGR3A, FCGR3B, FCN3, FCRL1, FCRL4, FEN1, FGD2, FGFR2, FHIT, FHL1,
FLG, FLT3LG, FLT4, FMOD, FOLH1, FOSL1, FOXP4, FUT1, FUT3, FUT4, FYB1, FYN, FZD7, G6PC2, G6PD, GAD2, GADD45A, GAGE1, GALNT11, GAPDH, GATA1, GC, GCG, GCNT1, GCNT2,
GFUS, GIPC1, GLCE, GLRX3, GNAZ, GNLY, GOLM1, GP1BA, GPA33, GPC3, GPM6B, GPNMB, GPR143, GPT, GPX2, GRAP2, GRB2, GRK1, GSK3B, GTF2F2P1, GYPB, GYPC, GZMB, HABP2, HAVCR2,
HDAC1, HDAC5, HFE, HGF, HIF1A, HLA-A, HLA-B, HLA-C, HLA-DMB, HLA-DOA, HLA-DOB, HLA-DPA1, HLA-DPB1, HLA-DQA1, HLA-DQB1, HLA-DRA, HLA-DRB1, HLA-DRB3, HLA-E, HLA-G, HLTF, HMGA1, HMGB1, HMHB1, HMMR,
HNRNPA2B1, HNRNPC, HRAS, HSP90B1, HSPA4, HSPA5, HSPH1, ICAM1, ICAM3, ICAM4, ICOS, ICOSLG, IDH1, IFI30, IFNA1, IFNAR1, IFNB1, IFNG, IFNGR1, IFNL3, IGF1, IGF2BP3, IGHD, IGHG1, IGK,
IGKC, IGLON5, IGSF11, IKBKG, IL10, IL11, IL12A, IL12RB2, IL15, IL15RA, IL17A, IL18, IL1A, IL1B, IL2, IL21, IL21R, IL24, IL27, IL2RA, IL3, IL33, IL3RA, IL4, IL6,
IL7, IL7R, ING2, INPP5D, INS, IRF1, IRS1, ITGA2, ITGA2B, ITGA4, ITGAL, ITGAM, ITGAV, ITGAX, ITGB1, ITGB2, ITGB3, ITGB4, JAK2, JUN, KAT2B, KCNA3, KCNJ10, KCNN4, KEL,
KIR2DL2, KIR2DL3, KIR2DL4, KIR3DL1, KIT, KLF2, KLF4, KLK14, KLK15, KLK2, KLK3, KLK4, KLRC1, KLRK1, KMT2A, KPNA1, KRT14, KRT16, KRT20, KRT7, LAMP1, LAMP2, LAMP3, LAPTM5, LAT,
LCK, LCP2, LEF1, LGALS1, LGALS3, LGALS3BP, LGI1, LGSN, LILRB1, LILRB2, LILRB4, LIN9, LMBRD1, LNPEP, LRRC15, LUZP6, LY6E, LY6K, LY75, LYN, MAGEA1, MAGEA11, MAGEA12, MAGEA2, MAGEA3,
MAGEA4, MAGEA5P, MAGEA6, MAGEC1, MAGEC2, MAGT1, MALT1, MAP3K5, MAPK1, MAPK14, MAPK3, MARCHF1, MAZ, MBD2, MCAM, MCL1, MCM2, MDGA1, MDM2, MECP2, MELTF, MET, MGAT5, MGC16025, MGMT,
MIA, MICA, MICB, MIF, MIR122, MIR125A, MIR146A, MIR155, MIR27A, MIR346, MIR373, MIR581, MKI67, MKI67P1, MKRN1, MLANA, MLH1, MME, MMP11, MMP13, MMP14, MMP2, MMP9, MNDA, MOG,
MON1B, MPRIP, MPZ, MR1, MRC1, MS4A1, MSH2, MSH3, MSH6, MSLN, MT2A, MTA1, MTA3, MTHFD1, MTOR, MTTP, MUC1, MUC16, MUC2, MUC5AC, MUC6, MUTYH, MX1, MYC, MYH9,
NAA10, NCAM1, NCR2, NCR3, NEIL1, NEK2, NEU3, NEU4, NEWENTRY, NFATC2, NFKB1, NKX2-1, NME1, NME2, NOD2, NOS3, NPM1, NPSA, NRDC, NTHL1, NUCB1, NUCB2, NUCLEOLIN, NUDCD1, NUF2,
NUS1, NUSAP1, ODAM, OLR1, ORAI1, ORC1, P2RX5, PABPC1, PADI4, PAX8, PCA3, PCLAF, PCNA, PCSK7, PDCD1, PDCD1LG2, PDIA2, PDIA3, PDPK1, PF4, PGC, PGR, PHB1, PHGDH, PI4K2A,
PIK3CG, PITPNC1, PLA2G2A, PLA2R1, PLAC1, PLAT, PLAU, PLAUR, PLG, PMEL, PML, PODXL, POLB, POLD3, POLE, POLH, POLI, POLK, POLL, PPARA, PPARG, PPP2R2B, PPP2R3C, PRAME, PRDX3,
PRKCQ, PRL, PRLR, PRM2, PROC, PROM1, PROS1, PROX1, PRSS1, PRSS2, PSAP, PSCA, PSG2, PSMB10, PSMD4, PSME1, PSME2, PSME3, PSTPIP1, PTK2B, PTPN22, PTPRC, PTPRN, RAB31, RAB3B,
RAB3C, RAD51, RAG1, RAG2, RASGRP1, RBPJ, REG4, REL, RELA, REV1, RFTN1, RFX1, RHAG, RHCE, RHD, RHOD, RIOX2, RNF128, RNF17, ROPN1, ROR1, RPA1, RPL19, RPS6, RRAS2,
RRM1, RUNX1, S100B, SCARB1, SCFV, SCIMP, SCT, SELE, SELP, SELPLG, SEMG1, SERPINA3, SERPINB3, SERPINE1, SERPING1, SERPINH1, SFN, SFRP2, SFTPA1, SH3KBP1, SHBG, SIGLEC1, SIGLEC15, SIM2, SKAP1,
SLAMF1, SLC14A1, SLC30A8, SLC3A2, SLC44A2, SLC45A3, SMAD5, SMN1, SNAP25, SNCG, SNU13, SOCS3, SOD1, SOS1, SOX11, SP1, SP110, SPAG8, SPAG9, SPANXA1, SPATA2, SPN, SRD5A1, SRSF2, SRSF7,
SSB, SSX2, SSX5, ST3GAL1, ST3GAL4, ST6GAL1, ST6GALNAC1, STAT1, STAT3, STEAP1, STEAP2, STIM1, STK4, SYCP1, SYK, TACC2, TAF15, TAP1, TAP2, TAPBP, TARP, TAX1BP1, TCEA1, TCIRG1, TERT,
TF, TFPI, TFRC, TG, TGFA, TGFB1, TGM2, THBD, THOP1, THY1, TIA1, TIAL1, TICAM1, TIMD4, TIMP1, TIMP2, TLR1, TLR10, TLR2, TLR4, TLR5, TLR7, TLR8, TLR9, TMSB4Y,
TNF, TNFRSF10A, TNFRSF10B, TNFRSF10D, TNFRSF14, TNFRSF17, TNFRSF21, TNFRSF25, TNFRSF4, TNFRSF6B, TNFRSF8, TNFRSF9, TNFSF10, TNFSF13, TNFSF13B, TNFSF4, TNFSF8, TNNT1, TOP1, TOP2B, TOPBP1, TP53, TP63, TPBG, TPI1,
TPP2, TRA, TRAF2, TRAF3, TRAV24, TRB, TRD, TRG, TRPS1, TSGA10, TSLP, TSPAN7, TTK, TYMP, TYR, UBC, UBD, UCHL1, UIMC1, ULBP2, UNG, UPK2, UPRT, USP1, USP36,
VAV1, VCAM1, VCP, VDAC1, VEGFA, VHL, VIL1, VNN2, VPS39, VTN, VWF, WFDC2, WNT5A, WT1, XAGE1B, XBP1, XPO1, XRCC1, XRCC5, XRCC6, YAP1, ZAN, ZAP70, ZFP36, ZNF395,
ZNFX1
